GO0006171 camp biosynthetic process
Homo sapiens, miEAA, miRWalk GO mature

microRNAs (17):
hsa-miR-324-3p, hsa-miR-331-3p, hsa-miR-18a-3p, hsa-miR-155-5p, hsa-miR-320a-3p, hsa-miR-125b-5p, hsa-miR-17-5p, hsa-miR-26b-5p, hsa-miR-124-3p, hsa-miR-320b, hsa-miR-423-3p, hsa-miR-335-5p, hsa-miR-615-3p, hsa-miR-26a-5p, hsa-let-7b-5p, hsa-miR-182-5p, hsa-miR-96-5p
